# Mucins (MUC)

Organism: Homo sapiens
Source: HGNC gene groups

Mucins are a family of high molecular weight, heavily glycosylated proteins ( glycoconjugates ) produced by epithelial tissues in most metazoans. Mucins' key characteristic is their ability to form gels; therefore they are a key component in most gel-like secretions, serving functions from lubrication to cell signalling to forming chemical barriers. They often take an inhibitory role. Some mucins are associated with controlling mineralization, including nacre formation in mollusks, calcification in echinoderms and bone formation in vertebrates. They bind to pathogens as part of the immune system. Overexpression of the mucin proteins, especially MUC1, is associated with many types of cancer.   Although some mucins are membrane -bound due to the presence of a hydrophobic membrane-spanning domain that favors retention in the plasma membrane, most mucins are secreted onto mucosal surfaces or secreted to become a component of saliva. References: PMID:30296390.

Members (21):
- EMCN (endomucin)
- MUC1 (mucin 1, cell surface associated)
- MUC12 (mucin 12, cell surface associated)
- MUC13 (mucin 13, cell surface associated)
- MUC15 (mucin 15, cell surface associated)
- MUC16 (mucin 16, cell surface associated)
- MUC17 (mucin 17, cell surface associated)
- MUC19 (mucin 19, oligomeric (gene/pseudogene))
- MUC2 (mucin 2, oligomeric mucus/gel-forming)
- MUC20 (mucin 20, cell surface associated)
- MUC21 (mucin 21, cell surface associated)
- MUC22 (mucin 22)
- MUC3A (mucin 3A, cell surface associated)
- MUC3B (mucin 3B, cell surface associated)
- MUC4 (mucin 4, cell surface associated)
- MUC5AC (mucin 5AC, oligomeric mucus/gel-forming)
- MUC5B (mucin 5B, oligomeric mucus/gel-forming)
- MUC6 (mucin 6, oligomeric mucus/gel-forming (gene/pseudogene))
- MUC7 (mucin 7, secreted)
- MUC8 (mucin 8)
- OVGP1 (oviductal glycoprotein 1)

Identifier: HGNC group 648
